Organism: Sus scrofa
Source: Gene Ontology annotations
Aspect: biological process
Evidence codes: IEA electronic annotation; ISS sequence or structural similarity

Genes annotated directly (3):
- AIF1 (allograft inflammatory factor 1): involved in, ISS
- HMOX1 (heme oxygenase 1): involved in, IEA; ISS
- ID2 (inhibitor of DNA binding 2): involved in, ISS; IEA

Genes annotated directly: involved in, IEA (13):
CDH13, EDN1, ELANE, HBEGF, HES5, IL18, IL6, PDGFB, PDGFRB, PIK3R1, TGFB1, THBS1, TNF

Further genes annotated to more specific terms (12):
RGCC, DNMT1, FGF9, JUN, MFN2, MMP2, FOXJ2, MMP9, ADAMTS1, ERN1, LDLRAP1, HTR1B

GO term: positive regulation of smooth muscle cell proliferation
Any process that activates or increases the rate or extent of smooth muscle cell proliferation.
Identifier: GO:0048661
Synonyms: positive regulation of SMC proliferation; up regulation of smooth muscle cell proliferation; up-regulation of smooth muscle cell proliferation; upregulation of smooth muscle cell proliferation
Parent terms: is a positive regulation of cell population proliferation; is a regulation of smooth muscle cell proliferation
Regulates: positively regulates smooth muscle cell proliferation
Child terms with annotated genes: positive regulation of vascular associated smooth muscle cell proliferation (14)
